Organism: Homo sapiens
Source: Harmonizome dataset GO Biological Process Annotations 2015
Set type: biological process

Genes (7):
- AHI1 (Abelson helper integration site 1)
- GATA3 (GATA binding protein 3)
- GPC3 (glypican 3)
- HNF1B (HNF1 homeobox B)
- LHX1 (LIM homeobox 1)
- OSR1 (odd-skipped related transcription factor 1)
- WNT9B (Wnt family member 9B)

Set: nephric duct morphogenesis
The process in which the anatomical structures of the nephric duct are generated and organized. A nephric duct is a tube that drains a primitive kidney. (Gene Ontology, GO_0072178)
Link: http://amigo.geneontology.org/amigo/term/GO:0072178
